Organism: Homo sapiens
Source: Alliance of Genome Resources disease annotations
Evidence codes: IAGP association of genotype and phenotype

Associated genes (1):
- CASP10 (caspase 10): implicated, IAGP

Disease: autoimmune lymphoproliferative syndrome type 2A
An autoimmune lymphoproliferative syndrome that has material basis in mutation in the CASP10 gene.
Identifier: DOID:0110115
Synonyms: ALPS2; ALPS2A; autoimmune lymphoproliferative syndrome type II; autoimmune lymphoproliferative syndrome type IIA
Parent terms: is a autosomal dominant disease; is a autoimmune lymphoproliferative syndrome
